Cell type: Paneth cell, Epithelium
Species: Mus musculus
Database: CellMarker 2.0
Cell Ontology: CL:0000510
Papers: Current best practices in single-cell RNA-seq analysis: a tutorial. Molecular systems biology 2019 (PMID 31217225) | Enteroendocrine Progenitor Cell-Enriched miR-7 Regulates Intestinal Epithelial Proliferation in an Xiap-Dependent Manner. Cellular and molecular gastroenterology and hepatology 2019 (PMID 31756561)
Tissue: Epithelium
Condition: normal

Marker genes (2):
- Defa24 (defensin, alpha, 24): experiment (PMID 31217225)
- Lyz1 (lysozyme 1): experiment (PMID 31756561)
